# sulfite oxidase deficiency pathway

Organism: Rattus norvegicus
Source: Rat Genome Database Pathway Ontology annotations
Evidence codes: ISO sequence orthology

An autosomal recessive inherited condition resulting from alteration in sulfur metabolism. It exhibits severe neurological symptoms in the neonatal period and is possibly fatal.

Genes annotated directly: ISO from SMPDB (7):
Bpnt1, Chst11, Papss2, Sult1a1, Sult1e1, Sult2b1, Suox

Identifier: PW:0001647
Synonyms: isolated sulfite oxidase deficiency pathway; sulfocysteinuria pathway
Parent terms: is a inborn error of amino acid metabolism pathway
